Organism: Mus musculus
Source: miEAA, miRTarBase mature

microRNAs (5):
- mmu-miR-1969
- mmu-miR-297a-5p
- mmu-miR-297b-5p
- mmu-miR-297c-5p
- mmu-miR-804

microRNA set: Gpatch11
